Disease: NEUROCARDIOFACIODIGITAL SYNDROME
Species: Homo sapiens
Database: Rat Genome Database disease ontology annotations
Description: This disease is characterized by severe developmental delay, variable brain anomalies, congenital heart defects, dysmorphic facial features, and a distinctive type of synpolydactyly with a supernumerary hypoplastic digit between the fourth and fifth digits of the hands and/or feet. Other features include eye abnormalities, hearing impairment, and electroencephalogram anomalies.
Identifier: DOID:9004830
Synonyms: NCFD
Parent terms: is a Multiple Abnormalities
Evidence codes: IAGP association of genotype and phenotype

Genes annotated directly (1):
- MAPKAPK5 (MAPK activated protein kinase 5): IAGP from ClinVar; IAGP from OMIM; IAGP from ClinVar PMID:25741868
